Organism: Homo sapiens
Source: Rat Genome Database disease ontology annotations
Evidence codes: IAGP association of genotype and phenotype

Genes annotated directly (1):
- ELANE (elastase, neutrophil expressed): IAGP from ClinVar PMID:17053055; IAGP from ClinVar PMID:25741868

Further genes annotated to more specific terms (10):
CLPB, GATA6, GFI1, HIVEP2, SEC61A1, SRP54, SRPRA, TCIRG1, TEK, VMA22

Disease: autosomal dominant severe congenital neutropenia
A severe congenital neutropenia that has material basis in heterozygous mutation of an autosomal gene.
Identifier: DOID:0112130
Parent terms: is a severe congenital neutropenia; is a autosomal dominant disease
Child terms with annotated genes: severe congenital neutropenia 9 (1); severe congenital neutropenia 11 (1); severe congenital neutropenia 1 (2); severe congenital neutropenia 2 (3); severe congenital neutropenia 8 (4)
